Gene set: CCLFPEDS0001T
Species: Homo sapiens
Database: Enrichr library DepMap WG CRISPR Screens Broad CellLines 2019
Set type: genes whose CRISPR knockout reduces the fitness of a cancer cell line
Resource: https://depmap.org/

Genes (345):
EGLN2, P3H4, TAF1A, PEX1, IGSF3, CSPG4, GON4L, UGP2, MRPL24, PRKAR1A, MINDY2, HAPLN2, MAPKAP1, LIN54, TEFM, FCGR1BP, SETD1B, GFPT1, TNS3, TBC1D29P, PEX26, ACD, CMIP, NDUFA10, ATP5PD,
TWF1, WHAMM, RPL13A, NCOA5, AAAS, RRAGA, MRM2, FABP5, NDUFC2, LAMTOR1, BCL9L, MRPL48, NES, PAXIP1, NME2, BCDIN3D, SLC3A2, BRD2, NDUFB9, MTHFD1, GOLGA2, SNX22, MEX3A, RFK, SLC25A19,
PTAR1, TMED10, MRPL46, CARS2, ARHGAP9, TMEM127, TMEM82, LEMD2, STRA13, LDB1, ACSL3, SLC38A2, TIMM17A, PHIP, NDUFB3, ARMC5, TIPRL, GART, BCAN, VPS36, RELA, CLPX, SMARCD1, TRUB2, SERINC4,
RIF1, ADNP, VOPP1, CAND1, SLC39A10, ZNF629, RNF41, PCNX3, CS, MEIOC, OR2A1, COA5, GOLGA6L6, UQCC1, CWC25, ATP5PB, TUSC2, NISCH, MYO18A, RNF123, MGAT1, ANKRD11, NDUFAF1, SCNM1, ATP5PF,
GABPB2, MTR, NDUFA5, KCTD10, SV2A, IPPK, INHBE, TRIM37, RPIA, LRRC71, EIF5AL1, CBLN1, PRRC2C, RAB7A, PEX6, NF1, MRPL30, NAGLU, PTCD1, RAC3, PFAS, PPCDC, SLC27A2, GLRX3, POLG,
BLTP2, PAQR6, MTERF4, TUBA4A, GOLGA8N, FPGS, SLC1A5, ILK, LEO1, SLC4A7, SP2, EGLN1, OPA1, NGRN, HMBS, DUSP12, OGDH, GTPBP10, NME6, MRPL1, PI4KB, NUP37, IDH3A, TXN2, PEAR1,
NDUFB5, GOLGA6L10, SLAMF9, MMACHC, SCRN2, ATIC, TREML2, HTRA2, ZNF133, ARHGEF11, FBXO42, UAP1, ATP6V0D1, CLK2, RHPN1, VPS16, NDUFB7, COX10, PHF23, NCOA4, ZFP36L1, SKAP1, DET1, DPY30, SOCS3,
STAMBP, ST13, FURIN, ZC3H11A, MRPS30, TMEM242, UPF3A, POLR1G, VPS54, DUOXA2, SET, PDCL, PGM3, GAS2L2, CYB5B, ATPAF2, DPH2, MBTD1, DROSHA, PAICS, ATP6V0A1, CIAO2A, DDX19B, DERL2, H2BC18,
MPP3, PRR7, RHEB, DARS2, DNM1, NIPBL, MRPS2, NDUFS1, MRPL37, ATP5MC1, ARHGAP11B, UQCC2, SPG21, RSAD1, KPNA2, GABPB1, PIGH, ASPM, PPHLN1, CTU1, MTX2, CEP55, COX11, ATP5F1A, MOK,
FOXRED1, TULP1, BRD8, DLST, MIB1, LSM10, CDK4, H2BC21, UBIAD1, ACTR3, MSL1, MRPL23, RFFL, ADAM11, PSAT1, ARHGAP11A, PIGS, GPI, USH1G, PARD6B, HNF1B, SPAG5, DDX28, DPPA5, NDUFB2,
NUDT17, PLA2G4D, ACACA, MTG1, LIMS1, VPS45, MRPL51, OR8A1, HAX1, SDHAF1, DPH5, SPDYE1, TSC2, LIG3, CTSF, MTRF1L, MRPL47, DPH1, HK2, PDK2, PCED1B, FECH, NGDN, SMARCA4, MYL4,
UQCR10, ENSA, KRT18, PIGB, RPUSD3, TAF3, HIF1AN, TBKBP1, FDX1, ACLY, RPUSD4, CCDC43, FOXC2, ELL3, COX4I1, VPS39, CHTOP, TMEM240, TYW1B, PRUNE1, S100A11, ITGB5, ABCB10, GATC, RHOA,
KLHL12, OR4N2, CCDC51, B4GALT3, MRPS28, MINDY1, GNPNAT1, EIF2AK4, DLG5, RNF26, PEF1, ADSS2, AHCYL1, TGIF1, NDUFS8, SLC7A1, GAB2, XYLT2, KPNA6, KIF20A, VPS72, PGBDF, KCNK4, TIGD1, GOLGA8R,
VPS37C, NR6A1, ESPN, SEC23IP, ZNF638, WDR48, RRAGC, OSBPL7, ITGAV, CORO6, COX19, NSUN4, PTDSS1, TM7SF2, ZNF335, UXS1, CEPT1, SERF2, ATP5MG, GPATCH4
